Organism: Rattus norvegicus
Source: Gene Ontology annotations
Aspect: biological process
Evidence codes: IEA electronic annotation; ISO sequence orthology

Genes annotated directly (3):
- Baiap3 (BAI1-associated protein 3): involved in, ISO
- Ptprn (protein tyrosine phosphatase, receptor type, N): involved in, ISO
- Snx19 (sorting nexin 19): acts upstream of or within, ISO | involved in, IEA; ISO

GO term: dense core granule maturation
Steps required to transform a dense core granule generated at the trans-Golgi network into a fully formed and transmissible dense core granule. Dense core granule maturation proceeds through clathrin-mediated membrane remodeling events and is essential for efficient processing of cargo within dense core granules as well as for removing factors that might otherwise interfere with dense core granule trafficking and exocytosis.
Identifier: GO:1990502
Synonyms: dense core vesicle maturation
Parent terms: is a secretory granule maturation
